Organism: Homo sapiens
Source: Harmonizome dataset DGIdb Drug Targets 2026
Set type: drug
Association: protein-drug associations by data aggregation and curation
Measurement: association by data aggregation

Genes (21):
NFATC1, HPRT1, CES2, IMPDH2, IMPDH1, UGT1A10, IL18, CES1, UGT1A7, CYP2C8, SLCO1B3, UGT1A1, CYP3A5, BIRC5, SNCA, PPARG, SMN2, SMN1, HSD17B10, CYP3A4, AR

Gene set: MYCOPHENOLATE
Link: https://dgidb.org/results?searchType=drug&searchTerms=MYCOPHENOLATE
